Organism: Candida albicans SC5314
Source: Gene Ontology annotations
Aspect: molecular function
Evidence codes: IBA biological aspect of ancestor

Genes annotated directly (2):
- SCT1: enables, IBA
- SCT2: enables, IBA

GO term: glycerone-phosphate O-acyltransferase activity
Catalysis of the reaction: acyl-CoA + glycerone phosphate = 1-acylglycerone 3-phosphate + CoA.
Identifier: GO:0016287
Parent terms: is a O-acetyltransferase activity
